Organism: Homo sapiens
Source: Harmonizome dataset GO Biological Process Annotations 2025
Set type: biological process
Association: gene-biological process associations from curated gene annotations
Measurement: association by literature curation

Genes (12):
VRK1, PLK1, STK25, STX5, GOLGA2, YWHAZ, VPS13B, CDK1, PLK3, PTGES2, VCPIP1, PDCD10

Gene list: Golgi inheritance
The partitioning of Golgi apparatus between daughter cells at cell division. (Gene Ontology, GO_0048313)
Link: http://amigo.geneontology.org/amigo/term/GO:0048313
